Organism: Homo sapiens
Source: ChEA3 tissue library, endocrine glands
Content: genes co-expressed with the factor in samples of this tissue

Co-expressed genes (300):
RP5-859M6.1, AL353662.1, ODAD1, KLK2, TOX3, VENTXP4, CYP2B7P, CFHR1, AL356289.1, RBP5, PIWIL3, NELL1, ZDHHC8BP, CH17-60O17.11, IGHVII-44-2D, SERPINI2, RP11-23J18.1, SYN3, EEF1GP8, CCL23, LDHC, AC005019.2, ORM2, GXYLT1P2, RP11-815J4.5,
XTBD1P1, RP11-232D9.2, ENTR1P2, RPL8P2, AC073464.4, RP4-635E18.9, CNOT7P1, CCT6P2, FBXW4P1, TMEM185A, GRK7, CFL1P2, UGT3A1, HNRNPA1P17, CSNK1A1L, ENKUR, STX18, CLXN, HIGD1AP1, HOXB8, CTD-3105H18.18, NOSIP, CLEC18A, TLCD4-RWDD3, SERTAD3,
EXOC3L2, RASSF1, RWDD3, PCCB, ACTG1P11, ACTG1P2, SLC25A38, AP002381.2, ANPEP, ZIK1P1, ZSCAN10, BRD7P2, TMEM88, ZNF710, ZCCHC17, KRABD4, ZNF257, RP11-310N16.1, PDRG1, TUBG2, CTD-2086L14.1, TRPV3, SKIDA1, RPL23AP43, LAX1,
CCS, CAPN13, ARRDC1, FAM13C, PRMT2IP, RP11-314N13.10, PNPLA3, FAM180B, RP11-705C15.2, NPHP1, CRIPTO3, PLRG1, KNG1, TDRD1, EEF1A1P4, DCAF4L1, USP4, MAP1LC3B2, LIAS, C4orf33, IFT43, METTL6, RARS2, TSEN54, AC009245.3,
RP11-313J2.1, SLC12A3, CDKL3, MRPL49, MCUB, NDEL1, FAM9B, CDK2AP2, CTD-2014B16.2, ETV2, ZNF391, DNAJC19, FGF22, FSD1, C2CD2L, ACVR2A, RP11-64K7.1, CPSF4, GAPDHP71, SDHD, ERAL1, AC004980.9, RPIA, VAMP5, BNIP3P37,
TCP11L1, GALNT13, KBTBD3, RPL35P5, SLC25A5P1, RP11-96L14.7, AC013474.4, ZNF593, XTBD1, NUGGC, RNF181, UBE2L6, INSL6, AGBL2, TACO1, FFAR4, MANSC1, METTL26, SH2D6, SUCLA2, GIMAP7, FRG2C, GRM7, ITIH1, PDIA5,
MTCO3P13, DSG3, XRCC1, CCM2, DZIP1, GSTA3, AC019050.1, ENTR1, PSMD10, MAML1, RNF223, RP11-453N18.1, RP11-3K16.1, LYSMD1, KIF6, LRRC37A6P, PLA2G2C, HNRNPA1P6, ESR2, BNIP3P28, SIAH2, GSTA9P, ODCP, AHSA1, ARL2,
FAM74A4, LDB1, NIPA2, ZNF681, TMEM223, IMP4, MAPDA, APOBEC3A, XKR5, AC010468.1, RAB3A, GYPC, ATOX1, MOCS3, PPP5C, PPP5D1P, SPOP, RP11-506B6.7, RP11-307A17.2, MRPS18C, ZNF563, PCYT1B, E2F3P2, CATSPER2, CXXC4,
KCNK10, PLPP7, ASPA, SF3B5, LA16C-431H6.6, CAMTA2, SIGLEC1, ISG15, TECPR1, RP11-339A7.1, SLC25A19, ENKD1, CUL1, C8orf44, MYL10, AKR7L, CFAP221, RP11-215A21.2, RP11-472B18.1, HSP90AB7P, EVA1A, SLC22A9, RP11-244E17.1, ERN2, MKRN3,
POLR2I, METTL23, MRPL19, COPS4, HERC2P3, GALR1, MCTS1, NTN5, DIMT1, GYG2P1, ARMCX1, RP11-80H18.3, GINS4, ANKRD45, EFCAB5, CCDC62, CTB-63M22.1, CMKLR2, BCL2L15, ZNF599, SMIM10L2B, GTF2IP11, CATSPER2P1, NUP54, RPL12P4,
KBTBD6, NPIPA7, NUDT16L1, MTG2, RP11-364L4.1, ANKRD13C, RNF157, AC156455.2, INGX, MPV17L2, POMK, UBE2L5, TMEM169, PTRH1, DCX, HLA-J, ZNF549, AK7, NCR1, ZNF418, B9D2, ZSWIM7, RP11-1012A1.4, CDC42EP1, FNBP1P1,
SIVA1, ZNF271P, ANKS4B, GEMIN2, MTRES1, RP11-551L14.4, ZNF385C, SEC11C, ZFP42, HDIP1, GRAMD4P3, DDTL, ZCCHC4, SERF1A, LRRC37A16P, SLC67A2, TDRD12, RAB4B, NOSTRIN, SLC10A3, ZNF358, SNRPE, GPATCH1, DPY19L3, UXT

Transcription factor: LMX1B (LIM homeobox transcription factor 1 beta)
